Disease: amnestic disorder
Species: Homo sapiens
Database: Rat Genome Database disease ontology annotations
Description: A cognitive disorder where the memory is disturbed or lost and involves the loss of memories previously established, loss of the ability to create new memories, or loss of the ability to learn new information.
Identifier: DOID:10914
Synonyms: amnesia; amnesia memory loss; amnesias; Amnestic State; amnestic syndrome; Global Amnesia
Parent terms: is a cognitive disorder; is a Memory Disorders
Child terms with annotated genes: retrograde amnesia (2); Alcohol Amnestic Disorder (2)
Evidence codes: EXP inferred from experiment; ISO sequence orthology

Genes annotated directly (26):
- POMC (proopiomelanocortin): EXP from CTD PMID:2841920
- GRP (gastrin releasing peptide): EXP from CTD PMID:11564462
- GNAI3 (G protein subunit alpha i3): EXP from CTD PMID:11350863
- ARC (activity regulated cytoskeleton associated protein): treatment, ISO PMID:24012642
- NGF (nerve growth factor): EXP from CTD PMID:16405025
- CSF2 (colony stimulating factor 2): EXP from CTD PMID:8877002
- TAC1 (tachykinin precursor 1): EXP from CTD PMID:20600432
- BDNF (brain derived neurotrophic factor): ISO PMID:31400468 | treatment, ISO PMID:25061594; ISO PMID:28716085
- PPARGC1A (PPARG coactivator 1 alpha): ISO PMID:32198124
- BCHE (butyrylcholinesterase): ISO PMID:21771623
- APP (amyloid beta precursor protein): EXP from CTD PMID:12642396
- HRH3 (histamine receptor H3): EXP from CTD PMID:11125734; ISO PMID:17276409
- IL6 (interleukin 6): EXP from CTD PMID:9189931
- PDYN (prodynorphin): EXP from CTD PMID:7768285
- CREB1 (cAMP responsive element binding protein 1): ISO PMID:31400468 | treatment, ISO PMID:28716085
- CARTPT (CART prepropeptide): treatment, ISO PMID:32198124
- DRD3 (dopamine receptor D3): ISO PMID:15619116
- HTR7 (5-hydroxytryptamine receptor 7): ISO PMID:18570192
- GNAI1 (G protein subunit alpha i1): EXP from CTD PMID:11350863
- GJA1 (gap junction protein alpha 1): ISO PMID:22665389
- SIGMAR1 (sigma receptor chaperone 1): EXP from CTD PMID:12028363
- IL2 (interleukin 2): EXP from CTD PMID:8241462
- AVP (arginine vasopressin): EXP from CTD PMID:7562510
- PREP (prolyl endopeptidase): EXP from CTD PMID:8691432
- TRH (thyrotropin releasing hormone): EXP from CTD PMID:7562510
- IL1A (interleukin 1 alpha): EXP from CTD PMID:8003924

Further genes annotated to more specific terms (1):
- PTGS2 (prostaglandin-endoperoxide synthase 2)
